Organism: Homo sapiens
Source: HGNC gene groups

Metzincin (78):
ADAM7 ADAMTS3 ADAMTS12 ADAMTS16 ADAM21 ADAMTS15 ADAMTS17 ADAM6 ASTL ADAM30 ADAMTS5 ADAM22 MMP10 ADAMTS9 MMP27 ADAM12 MMP12 MMP13 MEP1B ADAMTS1 MMP8 PAPPA2 ADAM10 ADAM2 MMP9
MMP17 ADAM19 ADAM20 MMP24 ADAM8 ADAM23 MMP23A ADAMTS8 ADAM29 MMP21 MMP11 ADAM11 ADAM17 ADAM28 TLL1 TLL2 ADAMTS6 ADAMTS19 ADAM3B ADAM1A ADAM1B MMP25 ADAM5 MMP3 ADAMTS20
MMP16 MMP26 MMP20 ADAMTS10 PAPPA MMP14 ADAM24P MMP23B MMP2 ADAMTS18 ADAMTS14 ADAMTS13 MMP15 ADAM15 MEP1A MMP19 ADAM32 MMP1 ADAMTS7 ADAMTS4 BMP1 ADAM33 ADAMTS2 ADAM18 ADAM3A
MMP7 MMP28 ADAM9

M1 (13):
- LVRN (laeverin)
- ENPEP (glutamyl aminopeptidase)
- LNPEP (leucyl and cystinyl aminopeptidase)
- ERAP1 (endoplasmic reticulum aminopeptidase 1)
- TRHDE (thyrotropin releasing hormone degrading enzyme)
- NPEPPS (aminopeptidase puromycin sensitive)
- TAF2 (TATA-box binding protein associated factor 2)
- ERAP2 (endoplasmic reticulum aminopeptidase 2)
- LTA4H (leukotriene A4 hydrolase)
- AOPEP (aminopeptidase O (putative))
- RNPEPL1 (arginyl aminopeptidase like 1)
- ANPEP (alanyl aminopeptidase, membrane)
- RNPEP (arginyl aminopeptidase)

M48 metallopeptidase family (2):
- OMA1 (OMA1 zinc metallopeptidase)
- ZMPSTE24 (zinc metallopeptidase STE24)

M49 metallopeptidase family (1):
- DPP3 (dipeptidyl peptidase 3)

M54 metallopeptidase family (2):
AMZ2, AMZ1

M76 metallopeptidase family (1):
ATP23

Gene group: Metallopeptidases
A metalloproteinase, or metalloprotease, is any protease enzyme whose catalytic mechanism involves a metal. An example of this would be ADAM12 which plays a significant role in the fusion of muscle cells during embryo development, in a process known as myogenesis.  Most metalloproteases require zinc, but some use cobalt. The metal ion is coordinated to the protein via three ligands. The ligands coordinating the metal ion can vary with histidine, glutamate, aspartate, lysine, and arginine. The fourth coordination position is taken up by a labile water molecule.  Treatment with chelating agents such as EDTA leads to complete inactivation. EDTA is a metal chelator that removes zinc, which is essential for activity. They are also inhibited by the chelator orthophenanthroline.
Identifier: HGNC group 2104
Child terms with annotated genes: Metzincin metallopeptidases (78); M1 metallopeptidases (13); M48 metallopeptidase family (2); M49 metallopeptidase family (1); M54 metallopeptidase family (2); M76 metallopeptidase family (1)
